increased linear minichromosome loss during vegetative growth
Schizosaccharomyces pombe, PomBase single-locus phenotype annotations

A cell phenotype in which linear minichromosomes are lost at a higher frequency than normal during the vegetative growth phase of the life cycle. Minichromosome loss occurs when one or both daughter cells do not inherit copies of a minichromosome from the mother cell, and may result from failure of minichromosome replication or segregation.

Identifier: FYPO:0005371
Parent terms: is a increased minichromosome loss during vegetative growth

Genes whose perturbation gives this phenotype (29):
- act1 (actin): act1+ (wild_type, Overexpression, Other) PMID:8972853
- ago1 (argonaute): ago1delta (deletion, Chromatin immunoprecipitation experiment) PMID:26518661
- ams2 (GATA-type transcription factor Ams2): ams2::ura4 (disruption, Null, cell growth assay) PMID:12535531
- bqt4 (integral nuclear inner membrane protein Bqt4): bqt4delta (deletion, reporter gene assay) PMID:30975915
- ccq1 (shelterin complex HEAT repeat subunit Ccq1): ccq1delta (deletion, reporter gene assay) PMID:20709788
- cdc27 (DNA polymerase delta subunit Cdc27): cdc27-D1 (partial_amino_acid_deletion, Not assayed or wild type, reporter gene assay) PMID:27697832
- cnp1 (centromere-specific histone H3 CENP-A): GFP-cnp1 (fusion_or_chimera, Not assayed or wild type, cell growth assay) PMID:18077559
- csi1 (protein Csi1): csi1delta (deletion, Plasmid maintenance assay) PMID:27334362
- ctf1 (cleavage and polyadenylation specificity factor complex subunit Ctf1): ctf1delta (deletion, cell growth assay) PMID:28567704
- cut7 (kinesin-5 family plus-end directed microtubule motor, bimC subfamily Cut7): cut7+ (wild_type, Overexpression, Other) PMID:8972853
- dcn1 (neddylation protein Dcn1): dcn1delta (deletion, cell growth assay) PMID:28455357
- dma1 (mitotic spindle checkpoint ubiquitin ligase Dma1): dma1::ura4+ (disruption, Not assayed or wild type, cell growth assay) PMID:8978687
- fft3 (protein Fft3): fft3delta (deletion, Other) PMID:21437270
- fib1 (fibrillarin): fib1+ (wild_type, Overexpression, Other) PMID:8972853
- lem2 (LEM domain nuclear inner membrane protein Heh1/Lem2): lem2delta (deletion, Plasmid maintenance assay) PMID:27334362
- mlo1 (RNA-binding protein mlo1): mlo1+ (wild_type, Overexpression, Other) PMID:8972853
- mlo2 (ubiquitin protein ligase E3 component mlo2): mlo2+ (wild_type, Overexpression, Other) PMID:8972853
- mus81 (Holliday junction resolvase subunit Mus81): mus81delta (deletion, reporter gene assay) PMID:27697832
- nda3 (beta-1 tubulin): nda3+ (wild_type, Overexpression, Other) PMID:8972853
- pku70 (Ku domain protein Pku70): pku70delta (deletion, reporter gene assay) PMID:11226171
- pmt3 (small ubiquitin-like modifier pmt3): pmt3delta (deletion, Other) PMID:10567589
- pob3 (histone H2A-H2B chaperone, FACT complex subunit Pob3): pob3delta (deletion, Particle size and count assay) PMID:17614284
- rad51 (RecA family recombinase RAD51): rad51delta (deletion, reporter gene assay) PMID:37237082; rad51delta (deletion, reporter gene assay) PMID:27697832
- rad54 (DNA repair protein): rad54-KR (amino_acid_mutation, Not assayed or wild type, reporter gene assay) PMID:27697832; rad54delta (deletion, reporter gene assay) PMID:27697832; rad54-KA (amino_acid_mutation, Not assayed or wild type, reporter gene assay) PMID:27697832
- rpc19 (DNA-directed RNA polymerase I and III subunit Rpc19): rpc19+ (wild_type, Overexpression, Other) PMID:8972853
- sfh1 (RSC complex subunit Sfh1): sfh1-7 (amino_acid_mutation, Not assayed or wild type, Particle size and count assay) PMID:30155942; sfh1-13 (amino_acid_mutation, Not assayed or wild type, Particle size and count assay) PMID:30155942; sfh1-12 (amino_acid_mutation, Not assayed or wild type, Particle size and count assay) PMID:30155942
- srr1 (SRR1 family protein, DNA-repair associated protein, Srr1, conflicting annotations across species): srr1delta (deletion, reporter gene assay) PMID:37237082; srr1-W157R (amino_acid_mutation, Not assayed or wild type, reporter gene assay) PMID:37237082
- taz1 (telomere length regulator): taz1delta (deletion, reporter gene assay) PMID:20709788
- ubc4 (ubiquitin-conjugating enzyme Ubc4): ubc4+ (wild_type, Overexpression, Other) PMID:8972853
